Leptomeningeal enhancement
Homo sapiens, Human Phenotype Ontology gene annotations

Contrast material enhancement of the pia mater or enhancement that extends into the subarachnoid spaces of the sulci and cisterns is leptomeningeal enhancement. Leptomeningeal enhancement is usually associated with meningitis, which may be bacterial, viral, or fungal. The primary mechanism of this enhancement is breakdown of the blood-brain barrier without angiogenesis.

Identifier: HP:0032070
Parent terms: is a Abnormal meningeal morphology

Genes with this phenotype in their diseases (1):
- TTR (transthyretin): amyloidosis, hereditary systemic 1 (OMIM:105210)
